Organism: Drosophila melanogaster
Source: Gene Ontology annotations
Aspect: molecular function
Evidence codes: IBA biological aspect of ancestor; IDA direct assay

Genes annotated directly (2):
- Orco (Odorant receptor co-receptor): enables, IDA PMID:24661599
- TrpA1 (Transient receptor potential cation channel A1): enables, IBA

Further genes annotated to more specific terms (4):
- Itpr (Inositol 1,4,5,-trisphosphate receptor)
- CG42638 (uncharacterized protein)
- Trpml (Transient receptor potential cation channel, mucolipin)
- RyR (Ryanodine receptor)

GO term: intracellularly gated calcium channel activity
Enables the transmembrane transfer of a calcium ion by a channel that opens when a specific intracellular ligand has been bound by the channel complex or one of its constituent parts.
Identifier: GO:0015278
Synonyms: calcium-release channel activity
Parent terms: is a intracellularly ligand-gated monoatomic ion channel activity; is a ligand-gated calcium channel activity
Child terms with annotated genes: inositol 1,4,5-trisphosphate-gated calcium channel activity (1); calcium-induced calcium release activity (1); NAADP-sensitive calcium-release channel activity (2)
